Gene list: DNA strand elongation
Species: Homo sapiens
Database: Harmonizome dataset Reactome Pathways 2024
Description: The DNA metabolic process in which a DNA strand is synthesized by adding nucleotides to the 3' end of an existing DNA stand. (Gene Ontology, GO_0022616)
Link: https://reactome.org/PathwayBrowser/#/R-HSA-69190
Set type: pathway
Association: protein-pathway associations from curated pathways
Measurement: association by literature curation

Genes (32):
PRIM1, RFC2, POLD1, POLD3, LIG1, MCM2, GINS2, RPA1, MCM7, PRIM2, POLA1, FEN1, RFC1, RFC5, MCM4, MCM3, CDC45, POLA2, MCM6, RFC3, GINS3, RPA3, MCM8, RFC4, GINS1,
PCNA, GINS4, RPA2, DNA2, POLD2, MCM5, POLD4
